Organism: Homo sapiens
Source: ChEA3 tissue library, retina
Content: genes co-expressed with the factor in samples of this tissue

Co-expressed genes (300):
CCDC88C, CAMKV, ZDHHC22, DUSP2, GEN1, RAPGEF5, SMC6, RP11-429P7.1, FSCN1P1, SSU72L6, FAAHP1, PLPPR5, GPRIN3, RP11-613M10.8, MYCN, LIN28B, ZNG1A, KCNF1, AC005229.5, DDX1, FAM163B, CCDC60, RAD51AP2, TRIM51CP, RIOX2,
C3orf80, VRK1, BEND4, RAB39A, DOCK8-AS1, RP11-261B23.1, NBAS, PRAMEF26, TEX15, CDK8, CCNL2P1, H2BC26, H2BC27P, PRDX3P4, MCC, RP13-395E19.2, HNRNPLP2, FAM163A, RP11-436M15.1, CR392000.1, NDUFAF4P4, RP11-367O10.1, ADH5P3, RP11-365D9.1, DPRXP2,
RP11-567G24.1, RP11-262H14.5, CBLIF, CTD-2108O9.4, NEUROG1, EPHA8, RP11-313C15.2, U91328.2, RP11-107P7.1, DHFRP2, TCF24, HAUS1P3, MATK, OR13A1, ZNF727, CHGA, RIPPLY2, PRAMEF9, ASCL5, DOCK8, SYK, FMO10P, RP11-423F24.3, RP13-395E19.4, VWC2L,
CARD9, RP11-18B3.2, KLRG2, RP11-351E7.2, RP4-668E10.3, RP11-556G22.1, RP1-62D2.4, LRCH1, FRG1KP, RP11-119H12.4, CALN1, GEMIN5, MTCO3P15, RADIL, FMN2, SH2D2A, QSOX2, AC068135.1, PCDHA8, PSMG4, AMN, CCDC141, UROC1, AC090945.1, MARK2P15,
CDKAL1, TRIM49B, RP11-432I13.6, TRAF3, MTCO1P15, H3C12, RP1-66H9.1, AC004556.1, TIAM2, RP11-819M15.1, ST8SIA1, GS1-111G14.1, CTD-2007F2.1, PUS7, PCDHA2, RPL7L1P2, KCNK5, KCNK12, H3C6, RP11-432M8.8, RP11-293G6__B.8, RPL30P7, RP11-602M11.4, H1-6, PCDHA5,
PPP4R4, RP11-735A19.2, RP11-261B23.2, LRATD1, RPSAP23, ENPP7P4, CTD-2266L18.1, AC005741.2, PPAT, RP11-641C17.4, CTD-2270N23.1, MSH2, CTD-2560C21.1, DDN, RP11-32P22.1, FOXD4, CACNA1B, RP11-746P2.3, CNN2P10, HM190170.1, DICER1, KRT18P7, MTND5P40, RP11-746P2.6, EIF1P1,
CIMIP2C, RP11-296O14.2, EGR4, H2BC6, IRX1P1, GABRA5, AC079355.1, AC243790.1, DUX4L50, PCDHA1, RP11-535M15.2, AC007256.5, MROH9, GPR19, TRIM51G, FMO11P, C10orf105, CYP27B1, FAM43B, NUP133, EPHA10, CREB3L4, SHISAL2B, NMD3P1, RXRG,
DPP10, NIPA2P1, SP9, TRIM49D1, PTBP2, ITPRIPL1, FMO8P, HES6, BRD7P4, MTND1P36, FASTKD1, NPFF, H2BC8, PODXL2, MTX3, CTD-2285G11.1, XPO5, COL16A1, AL022397.1, GCK, RBBP4P1, RP11-406H23.5, H2AC16, H2BC14, RP11-39E3.5,
GNG4, KDM1B, PCDHA3, KCNS3, RPL7P39, GALNT14, CACNA1H, AGL, EDDM3CP, AC055733.1, ZDHHC23, OLAH, TTN, GADD45G, ANKRD31, KIF19, SLC66A2P1, HTR6, PNPLA1, ETV3L, GAMTP2, AC090625.1, HS3ST4, ISL2, ARHGAP9,
AC006499.4, CHCHD4P5, RP1-99E18.2, CTD-2526L21.3, CTB-56J15.1, GJC2, KNOP1P4, NOS2, CCDC138, CTD-2651C21.3, PRAMEF12, LZTS1, SLC29A3, NUDT19P5, RP11-369K16.1, RCC2P6, RP3-366N23.4, POLR3D, NR5A1, F12, SLC44A1, TMEM177, H2BC3, RP4-668E10.2, RP4-735N21.1,
SETP10, PTGFR, RP11-49G2.4, FARP2, MTATP6P15, MBD3L3, ACTL8, DNAAF2, RP11-810D13.1, GTF3AP5, RP11-39E3.4, TRIM49, CRABP2, NVL, RP11-449H3.2, SPON2, AC005178.1, LYPD2, ZNF141, RP11-378J18.6, RP13-225O21.5, POLR3A, TPMTP2, SAP18P2, OSTCP8,
RP11-119H12.5, ZNF462, RPL4P2, RP11-390G14.1, RP11-651K21.1, AC005086.3, RP11-478C6.2, KRT8P30, AL162151.3, CTC-422A18.2, RP11-310A13.2, ITGA2B, SF3A3P2, CRYZP2, JAG2, LRRC30, RP11-641C17.3, H3C3, LA16C-3G11.7, KRT18P6, RP11-50D9.4, DEUP1, EXTL1, RP11-956A19.1, PLD6

Transcription factor: LHX3 (LIM homeobox 3)
